LINC01106 (Homo sapiens): relations recorded in MSigDB transcription factor motif sets

LINC01106 has its expression controlled by HSF1; HSF2; MAX; MYC; NF1; PTF1A; SMAD4.